# absent retinal ganglion cell layer

Organism: Xenopus laevis
Source: Xenbase phenotype annotations

Absence of retinal ganglion cell layer.

Genes whose perturbation gives this phenotype (2):
- pax6.L (paired box 6 L homeolog): CRISPR PMID:31872467
- pax6.S (paired box 6 S homeolog): CRISPR PMID:31872467

Identifier: XPO:0125505
Synonyms: missing retinal ganglion cell layer
